microRNA set: NONHSAG014752
Species: Homo sapiens
Database: miEAA, NPInter mature

microRNAs (1):
hsa-miR-330-3p
